Organism: Homo sapiens
Source: Harmonizome dataset DGIdb Drug Targets 2026
Set type: drug
Association: protein-drug associations by data aggregation and curation
Measurement: association by data aggregation

Genes (8):
- ALOX15B (arachidonate 15-lipoxygenase type B)
- HPGD (15-hydroxyprostaglandin dehydrogenase)
- KDM4E (lysine demethylase 4E)
- HSD17B10 (hydroxysteroid 17-beta dehydrogenase 10)
- CYP2C19 (cytochrome P450 family 2 subfamily C member 19)
- CYP1A2 (cytochrome P450 family 1 subfamily A member 2)
- CYP2D6 (cytochrome P450 family 2 subfamily D member 6 (gene/pseudogene))
- EHMT2 (euchromatic histone lysine methyltransferase 2)

Gene list: DIHYDROXIDINE
Link: https://dgidb.org/results?searchType=drug&searchTerms=DIHYDROXIDINE
